Kinase: MUSK (muscle associated receptor tyrosine kinase)
Species: Homo sapiens
Database: KEA3, ARCHS4.coexp library
Content: genes co-expressed with the kinase across public RNA-seq samples

Co-expressed genes (300):
ABI3BP, ACTC1, ACTR3BP4, ACTR5, ADAMTS2, ADAMTS5, ADAMTS6, ADAMTSL1, ADGRG4, AFAP1L1, AGAP9, AK1, AK5, ALPK3, ANKRD1, ANKRD10, ANKRD18B, ANKRD35, ANTXR1, ANXA2, ARHGEF28, ASB5, ATOH8, ATP2B1, B3GALT2,
BCAS2P1, BCKDK, BEST2, BLID, BNC2, BNIP2, BOK, BTF3P13, CALHM5, CALU, CAP2, CASQ2, CATSPERQ, CAV1, CAV3, CAVIN4, CCBE1, CCDC97, CDC42EP3, CDH13, CDH15, CEP112, CEP250, CFL2, CHRNA1,
CHRNB1, CHRND, CHRNG, CKMT2, CLCF1, CLIC4, COL25A1, COLGALT1, CORO6, CST2P1, CYB5R1, CYCSP26, CYP4F10P, DDAH1, DEFB135, DES, DHDDS, DNAJB4, DOK7, DSEL, DST, DYNC2I2, DYNLT3P2, EIF2B4, EMC10,
ENO3, EPS8, EVC, EVC2, FADS3, FAM114A1, FAM156A, FBN1, FHIP2B, FITM1, FKBP9, FNDC5, FOXD4L4, GBE1, GLIS1, GLMP, GMDS, GOLM2P1, GPR153, GSTA9P, GSTM2, GXYLT2, HEATR5A, HEYL, HSDL2,
HSPB2, HSPB3, HTRA1, IFFO1, IGKV1OR2-118, IGLVI-56, INSL6, IP6K3, IPO13, IQCF2, IRX1P1, ITGA10, ITGA7, ITGB1BP2, ITGBL1, JAM3, JPH2, KANK2, KCNJ6, KCNQ4, KIF13A, KLHL29, KLHL30, KLHL41, KRT18P26,
KRT8P49, LAMA2, LDLRAD2, LMCD1, LMO7, LPAR1, LPIN3, LRRC17, MACF1, MAMDC2, MAN2C1, MAP3K14, MAP4, MED15, MEGF10, MLPH, MPP4, MRAS, MRPS36P3, MSTN, MXRA7, MYBPH, MYF5, MYF6, MYH3,
MYH8, MYL1, MYL11, MYL6B, MYMK, MYO18B, MYO5BP3, MYOG, MYPN, NANOGP10, NAV3, NBPF10, NBPF14, NBPF19, NBPF20, NEB, NES, NEXN, NGF, NIPA2P1, NNMT, NOSIP, NPHP4, NPNT, NPTX2,
NRN1L, NUAK1, NUTF2P6, OLFML2A, OLFML2B, OPN1SW, OR10J5, OR10K2, OR11H12, OR11H2, OR1S2, OR2AE1, OR2T5, OR4D9, OR4F7P, OR4F8P, OR4Q1P, OR51C4P, OR52T1P, OR56A4, OR5AP2, OR6M1, OR7E2P, OSBPL3, P2RX6,
P4HA2, PALLD, PARVA, PCDHGA7, PDGFC, PDLIM3, PJVK, PLA2G4C, PLCD4, PLOD1, PMM2, POMGNT1, PRELID3BP7, PRELID3BP8, PRKAG3, PRUNE2, PTPN21, PYDC1, RABEPK, RAPSN, RASSF4, RBM24, RBMS3, RETREG2, RGPD3,
RNF217, RNF6P1, RPL23AP32, RPL35P6, RPL5P14, RPL7P3, RPL7P49, RPS14P4, RPS20P33, RYR1, SCN4A, SCN5A, SEPTIN11, SETD7, SETP17, SGCA, SGCD, SHD, SIX1, SLC29A4P2, SLC9C1, SLF2, SMARCD3, SMG1P4, SMG6,
SMPD4P1, SMUG1P1, SNED1, SNRPCP16, SNRPEP10, SNX11, SP7, SPARC, SPATA19, SPATS2L, SPMIP11, SRPK3, SSH1, STARD13, STX4, SYNPO2, TAS1R1, TBX15, TEAD1, TEN1-CDK3, TGFBI, TIMM9P1, TMED3, TMEM233, TMTC1,
TNNI1, TNNT2, TNS3, TPM2, TRAM2, TRIM55, TRIM72, TTN, TUBB6, UBA7, UGCG, UNC45B, USP9YP36, USP9YP6, VAMP5, VPS26BP1, VSTM4, WBP1L, YIPF3, ZEB1, ZMAT3, ZNF101, ZNF106, ZNF230, ZNF705G
